ACER1 (Homo sapiens): relations recorded in curated interaction databases

ACER1 interacts with MPP1 (IntAct/BioGRID) [PMID 32296183]; RPS27A (BioGRID) [PMID 30021884]; SOX2 (BioGRID) [PMID 34732716]; UBA52 (IntAct/BioGRID) [PMID 30021884]; UBB (BioGRID) [PMID 30021884]; UBC (BioGRID) [PMID 30021884].